ABprap
Caenorhabditis elegans, Alliance of Genome Resources curated wild-type expression

embryonic cell

Identifier: WBbt:0005922
Parent terms: is a embryonic cell

Genes expressed here (19):
- sdz-36 (SKN-1 Dependent Zygotic transcript): (Nematoda Life Stage, in situ reporter) PMID:15581881
- sun-1 (Sun domain-containing protein 1): (Nematoda Life Stage, immunohistochemistry) PMID:15100407
- glp-1 (glp-1/Notch intracellular domain): (Nematoda Life Stage, immunohistochemistry) PMID:8168128
- ceh-16 (Homeobox protein engrailed-like ceh-16): (Nematoda Life Stage, in situ reporter) PMID:15659483
- inx-3 (Innexin-3): (Nematoda Life Stage, immunohistochemistry) PMID:12679112
- ten-1 (EGF-like domain-containing protein;Teneurin-1;Tox-GHH domain-containing protein): (Nematoda Life Stage, in situ reporter) PMID:15936327
- elt-6 (Transcription factor elt-6): (Nematoda Life Stage, in situ reporter) PMID:11532911
- ceh-43 (Homeobox domain-containing protein;Homeobox protein ceh-43): (Nematoda Life Stage, in situ reporter) PMID:11747075
- mrg-1 (Mortality factor related protein 1): (Nematoda Life Stage, immunohistochemistry) PMID:17215300
- sdz-33 (F-box associated domain-containing protein sdz-33): (Nematoda Life Stage, in situ reporter) PMID:15581881
- egl-18 (Putative transcription factor egl-18): (Nematoda Life Stage, in situ reporter) PMID:11532911
- ceh-13 (Homeobox protein ceh-13): (Nematoda Life Stage, in situ reporter) PMID:11820809; (Nematoda Life Stage, immunohistochemistry) PMID:10068646; 1 more
- plp-1 (Transcriptional activator plp-1): (Nematoda Life Stage, immunohistochemistry) PMID:19084000
- cnd-1 (Neurogenic differentiation factor 1): (Nematoda Life Stage, in situ reporter) PMID:18587405; (Nematoda Life Stage, in situ reporter) PMID:10976055
- sdz-4 (F-box domain-containing protein): (Nematoda Life Stage, in situ reporter) PMID:15581881
- nhr-2 (Nuclear hormone receptor family member nhr-2): (Nematoda Life Stage, in situ reporter) PMID:9133437; (Nematoda Life Stage, immunohistochemistry) PMID:9133437
- mes-3 (Polycomb protein mes-3): (Nematoda Life Stage, immunohistochemistry) PMID:11729149
- unc-40 (Netrin receptor unc-40): (Nematoda Life Stage, in situ reporter) PMID:8861903
- scc-1 (Sister chromatid cohesion protein 1): (Nematoda Life Stage, immunohistochemistry) PMID:12808038
